EGF/EGFR signaling pathway
Homo sapiens, Enrichr library BioPlanet 2019

Set type: genes taking part in a curated pathway
Resource: https://tripod.nih.gov/bioplanet/

Genes (141):
- PLCE1 (phospholipase C epsilon 1)
- PTK2 (protein tyrosine kinase 2)
- ARHGEF1 (Rho guanine nucleotide exchange factor 1)
- PRKCZ (protein kinase C zeta)
- STAM2 (signal transducing adaptor molecule 2)
- SOS2 (SOS Ras/Rho guanine nucleotide exchange factor 2)
- VAV3 (vav guanine nucleotide exchange factor 3)
- ITCH (itchy E3 ubiquitin protein ligase)
- PTPN11 (protein tyrosine phosphatase non-receptor type 11)
- PTEN (phosphatase and tensin homolog)
- MAP3K3 (mitogen-activated protein kinase kinase kinase 3)
- PTPN12 (protein tyrosine phosphatase non-receptor type 12)
- AKT1 (AKT serine/threonine kinase 1)
- CBLC (Cbl proto-oncogene C)
- RPS6KA2 (ribosomal protein S6 kinase A2)
- JAK2 (Janus kinase 2)
- IQGAP1 (IQ motif containing GTPase activating protein 1)
- FOXO1 (forkhead box O1)
- AP2M1 (adaptor related protein complex 2 subunit mu 1)
- PLSCR1 (phospholipid scramblase 1)
- JUN (Jun proto-oncogene, AP-1 transcription factor subunit)
- RALGDS (ral guanine nucleotide dissociation stimulator)
- STAT3 (signal transducer and activator of transcription 3)
- RPS6KA3 (ribosomal protein S6 kinase A3)
- STXBP1 (syntaxin binding protein 1)
- FOXO4 (forkhead box O4)
- NCK2 (NCK adaptor protein 2)
- SP1 (Sp1 transcription factor)
- CAMK2A (calcium/calmodulin dependent protein kinase II alpha)
- GRB2 (growth factor receptor bound protein 2)
- RPS6KA5 (ribosomal protein S6 kinase A5)
- SOS1 (SOS Ras/Rac guanine nucleotide exchange factor 1)
- EPS8 (EGFR pathway substrate 8, signaling adaptor)
- VAV1 (vav guanine nucleotide exchange factor 1)
- VAV2 (vav guanine nucleotide exchange factor 2)
- RALB (RAS like proto-oncogene B)
- PTK2B (protein tyrosine kinase 2 beta)
- CRKL (CRK like proto-oncogene, adaptor protein)
- STAMBP (STAM binding protein)
- IQSEC1 (IQ motif and Sec7 domain ArfGEF 1)
- FOSB (FosB proto-oncogene, AP-1 transcription factor subunit)
- EPS15 (epidermal growth factor receptor pathway substrate 15)
- MAP3K1 (mitogen-activated protein kinase kinase kinase 1)
- MAP2K5 (mitogen-activated protein kinase kinase 5)
- STAM (signal transducing adaptor molecule)
- ABI1 (abl interactor 1)
- PRKCD (protein kinase C delta)
- CFL1 (cofilin 1)
- PLCG1 (phospholipase C gamma 1)
- PDPK1 (3-phosphoinositide dependent protein kinase 1)
- RPS6KB1 (ribosomal protein S6 kinase B1)
- RALA (RAS like proto-oncogene A)
- LIMK2 (LIM domain kinase 2)
- GAB2 (GRB2 associated binding protein 2)
- MAPK1 (mitogen-activated protein kinase 1)
- PIAS3 (protein inhibitor of activated STAT 3)
- SH3KBP1 (SH3 domain containing kinase binding protein 1)
- BRAF (B-Raf proto-oncogene, serine/threonine kinase)
- CSK (C-terminal Src kinase)
- CDC42 (cell division cycle 42)
- PIK3R2 (phosphoinositide-3-kinase regulatory subunit 2)
- ERRFI1 (ERBB receptor feedback inhibitor 1)
- STAT5B (signal transducer and activator of transcription 5B)
- HGS (hepatocyte growth factor-regulated tyrosine kinase substrate)
- MAP2K1 (mitogen-activated protein kinase kinase 1)
- GAB1 (GRB2 associated binding protein 1)
- MAP2K2 (mitogen-activated protein kinase kinase 2)
- ARF6 (ARF GTPase 6)
- EGF (epidermal growth factor)
- STAT5A (signal transducer and activator of transcription 5A)
- PEBP1 (phosphatidylethanolamine binding protein 1)
- KRAS (KRas proto-oncogene, GTPase)
- ERBB2 (erb-b2 receptor tyrosine kinase 2)
- RIN1 (Ras and Rab interactor 1)
- AP2B1 (adaptor related protein complex 2 subunit beta 1)
- SPRY2 (sprouty RTK signaling antagonist 2)
- AURKA (aurora kinase A)
- USP8 (ubiquitin specific peptidase 8)
- RPS6KA1 (ribosomal protein S6 kinase A1)
- TNK2 (tyrosine kinase non receptor 2)
- E2F1 (E2F transcription factor 1)
- SH2D2A (SH2 domain containing 2A)
- RASA1 (RAS p21 protein activator 1)
- RALBP1 (ralA binding protein 1)
- MAPK8 (mitogen-activated protein kinase 8)
- PIK3R1 (phosphoinositide-3-kinase regulatory subunit 1)
- DOK2 (docking protein 2)
- MAP4K1 (mitogen-activated protein kinase kinase kinase kinase 1)
- STAT1 (signal transducer and activator of transcription 1)
- PIK3C2B (phosphatidylinositol-4-phosphate 3-kinase catalytic subunit type 2 beta)
- PRKCI (protein kinase C iota)
- MAP3K4 (mitogen-activated protein kinase kinase kinase 4)
- MAPK4 (mitogen-activated protein kinase 4)
- DNM1 (dynamin 1)
- MAPK7 (mitogen-activated protein kinase 7)
- GJA1 (gap junction protein alpha 1)
- RAB5A (RAB5A, member RAS oncogene family)
- NDUFA13 (NADH:ubiquinone oxidoreductase subunit A13)
- NCK1 (NCK adaptor protein 1)
- CAV1 (caveolin 1)
- PRKCA (protein kinase C alpha)
- AP2S1 (adaptor related protein complex 2 subunit sigma 1)
- MAP3K2 (mitogen-activated protein kinase kinase kinase 2)
- SYNJ1 (synaptojanin 1)
- PTK6 (protein tyrosine kinase 6)
- ABL1 (ABL proto-oncogene 1, non-receptor tyrosine kinase)
- ATF1 (activating transcription factor 1)
- REPS2 (RALBP1 associated Eps domain containing 2)
- RAP1A (RAP1A, member of RAS oncogene family)
- ATXN2 (ataxin 2)
- SH3GL2 (SH3 domain containing GRB2 like 2, endophilin A1)
- STMN1 (stathmin 1)
- MAPK9 (mitogen-activated protein kinase 9)
- PLD1 (phospholipase D1)
- NEDD8 (NEDD8 ubiquitin like modifier)
- BCAR1 (BCAR1 scaffold protein, Cas family member)
- SHC1 (SHC adaptor protein 1)
- CRK (CRK proto-oncogene, adaptor protein)
- INPPL1 (inositol polyphosphate phosphatase like 1)
- SH3GL3 (SH3 domain containing GRB2 like 3, endophilin A3)
- ELK4 (ETS transcription factor ELK4)
- JAK1 (Janus kinase 1)
- JUND (JunD proto-oncogene, AP-1 transcription factor subunit)
- RAF1 (Raf-1 proto-oncogene, serine/threonine kinase)
- FOS (Fos proto-oncogene, AP-1 transcription factor subunit)
- RICTOR (RPTOR independent companion of MTOR complex 2)
- ELK1 (ETS transcription factor ELK1)
- MYBL2 (MYB proto-oncogene like 2)
- MAPK14 (mitogen-activated protein kinase 14)
- PRKCB (protein kinase C beta)
- USP6NL (USP6 N-terminal like)
- EPS15L1 (epidermal growth factor receptor pathway substrate 15 like 1)
- AP2A1 (adaptor related protein complex 2 subunit alpha 1)
- PCNA (proliferating cell nuclear antigen)
- EPN1 (epsin 1)
- RAC1 (Rac family small GTPase 1)
- TWIST1 (twist family bHLH transcription factor 1)
- PTPN5 (protein tyrosine phosphatase non-receptor type 5)
- INPP5D (inositol polyphosphate-5-phosphatase D)
- EGFR (epidermal growth factor receptor)
- CREB1 (cAMP responsive element binding protein 1)
